Disease: 3-methylcrotonyl-CoA carboxylase deficiency
Species: Homo sapiens
Database: GenCC gene-disease validity submissions
Identifier: MONDO:0018950

Genes (2):
- MCCC1 (methylcrotonyl-CoA carboxylase subunit 1): definitive (autosomal recessive, ClinGen) PMID:11170888 PMID:11406611; supportive (autosomal recessive, Orphanet) PMID:22264772 PMID:22642865
- MCCC2 (methylcrotonyl-CoA carboxylase subunit 2): definitive (autosomal recessive, ClinGen) PMID:11170888 PMID:11181649; supportive (autosomal recessive, Orphanet) PMID:22264772 PMID:22642865
